Gene list: HIF1A as Master Regulator of Angiogenesis in Cancer
Species: Homo sapiens
Database: Enrichr library Elsevier Pathway Collection
Set type: genes taking part in a curated pathway
Resource: http://www.transgene.ru/disease-pathways/

Genes (44):
AKT1, ANGPT1, ANGPT2, ARNT, ARNT2, BMAL1, CCL2, CDKN2A, CUL2, CXCL12, CXCR4, EGLN1, EGLN2, EGLN3, ELOB, ELOC, EPAS1, FGF2, FH, FLT1, HIF1A, HIF1AN, HIF3A, KDR, MDM2,
MTOR, NOS3, P4HA2, PDGFB, PGF, PLAUR, RBX1, RHEB, RPS6KB1, SDHB, SDHC, SDHD, SERPINE1, TEK, TSC1, TSC2, VEGFA, VEGFC, VHL
